GABA receptor activity (GO:0016917)
Danio rerio, FishEnrichr library GO Molecular Function 2018

Set type: genes annotated to a Gene Ontology molecular function

Genes (22):
gabrd, gabrr1, gabrb1, gabra1, gabrz, gabra3, gabrb3, gabrg2, gabra5, gabrb2a, gabrp, gabra6a, gabra2a, gabrb4, gabrr3a, gabrr2a, LOC100330554, gabrg1, gabrr2b, gabra4, LOC562831, gabra6b
